Organism: Homo sapiens
Source: Harmonizome dataset HPO Gene-Disease Associations
Set type: phenotype
Association: gene-phenotype associations by mapping disease genes to disease phenotypes
Measurement: association by data aggregation

Genes (1260):
VANGL2, TRPS1, GOSR2, RPGRIP1L, PLA2G6, DLL3, RAB18, NSD1, MT-TK, DYNC1H1, PMM2, DMPK, CRBN, KRAS, MECP2, DYM, OGDH, TMEM237, SMARCA4, PCDH15, NHEJ1, KCNA1, DYNC2H1, IL10, AAAS,
DYNC2I2, AGA, FLRT3, ROGDI, SLCO2A1, BTK, DBT, MYH11, COQ2, KCNT1, OCLN, ACE, KCNC3, RD3, SNCA, ABCB7, RUBCN, IGF1R, TSHR, SNAP29, BSCL2, POU1F1, HBB, ALX4, VTI1A,
PRTN3, YWHAE, RPS19, PET100, PGAP1, KCNJ13, GRIP1, NOD2, ZSWIM6, LEPR, ADK, MYD88, WDR45, CLPP, MAN2B1, EIF2B2, TUBB3, TNFSF11, CYP2U1, TNXB, PROC, EIF2B5, ORC6, HEPACAM, AKT3,
GMPPB, MT-ND5, BTD, AP4S1, SYT14, OPA3, SLC6A8, CA8, DDHD2, GTF2H5, GP1BB, RECQL4, LHX1, IVD, ERCC1, SATB2, CASK, OFD1, SEMA3E, SLX4, PLOD3, CRH, KLLN, SMC3, ADAR,
TRMT10A, LMNB1, FANCD2, ZBTB16, TUFM, NR5A1, KIF7, DCAF17, RNF213, COX14, EPG5, STAT4, SETX, ARX, KIF5C, EIF2B1, H19, MLYCD, ARID1B, FTL, TUBB4A, MOCS2, FANCA, TULP1, F7,
PUF60, DYRK1A, SPG21, GNAS, SPRY4, KIF11, DPYD, GFM1, DOCK8, LARS2, ADA2, ATP8A2, ADGRG1, BBS2, ATR, BUB3, PORCN, PQBP1, CNBP, HLA-B, SQSTM1, ADSL, MTTP, UCHL1, LAMA1,
GRN, LAMB1, PEX1, CUL4B, SLC25A1, PGM3, COX6B1, PRICKLE1, NPC2, GJB3, TBC1D24, PKD1, DARS2, GCM2, WNT3, POLG2, ATP6V0A2, GABRD, FARS2, SHANK3, CTSD, SRPX2, FOXG1, EPOR, ALDH3A2,
RMND1, PPP2R2B, CST3, PRNP, DIS3L2, PIGL, EDA2R, TYMP, FGF14, IL23R, CYP11A1, LEMD3, MEN1, NEU1, NOTCH1, RAB23, PLG, PAX3, CUL7, TMEM165, GLDC, SAMHD1, SNRPN, BUB1, DOCK7,
PROS1, ZNF335, COL4A2, TGM6, PPT1, MCCC2, RET, NPHP1, RTEL1, UROC1, USH1C, MGAT2, KCTD7, GBA1, STT3B, MAPT, NDUFAF3, TBX3, ARSA, LARGE1, SH2B3, AR, LHX3, TCIRG1, PRF1,
AKT1, PSEN1, RANBP2, ATP1A3, NMNAT1, PEX26, CHKB, ABHD12, GNPAT, ARHGAP31, COL18A1, ERLIN2, UBE3B, STIM1, CALR, NTNG1, CDON, ACO2, MTR, AIP, ANOS1, MPZ, SLC25A13, DNAI1, AGT,
L1CAM, ELOVL4, SALL1, MT-TH, FREM2, DDR2, GNAQ, EIF2AK3, PNPO, TUBG1, DOK7, CHRNA1, CTSF, HSPD1, SACS, TCTN1, FXN, BRAF, LAMA2, ACTG1, OPHN1, YARS2, GLA, TRPV4, TUBB2B,
SOX10, ERCC6, ZDHHC9, COG4, TINF2, CDC6, QDPR, PTEN, AIRE, GLI2, AARS2, TTC8, CTNNB1, HSPG2, EHMT1, COG6, FAT4, FADD, REN, LINS1, PIK3R2, CLN3, IFIH1, TGFBR2, NDUFV2,
MAP2K1, IGBP1, LHX4, SH2B1, TIMM8A, VCP, WWOX, IL17RD, NDUFB3, RTTN, TERT, DARS1, FMR1, FAM20C, BRCA2, COL3A1, B9D1, SOX2, ATXN3, WDR81, NDUFV1, STAT5B, TRIM32, NSD2, TUBB,
TPK1, GAN, TBX19, TSC2, PRKCG, SLC20A2, TET2, CA2, ESCO2, TDP1, NDE1, GHRHR, IL12B, TCN2, BBS12, OTX2, GATA4, ZIC3, MPDZ, GATA2, NOP56, PCCA, D2HGDH, TRAPPC11, NIN,
WIPF1, PTH, TGIF1, APP, TCF4, PSMB8, CYB5R3, PDHX, TTPA, PDZD7, RAD50, EVC, OSTM1, HYLS1, MFSD8, MIPOL1, KDM6A, CDKN1B, CHL1, DCX, MIR17HG, COL2A1, TCTN3, NFIX, VPS33B,
LRP2, ATP7A, TUBB2A, USH2A, VPS13A, MT-TF, MMADHC, FANCC, SC5D, RBM10, TP53, DYNC2I1, AFG3L2, GAMT, PEX13, GPC3, RBPJ, ACTG2, COG5, PRDM16, POLR3A, TBX4, GPX4, ANKRD11, HHAT,
DHFR, TSEN34, POR, PEX3, NOTCH2, SDHD, TMCO1, CHN1, FOXL2, PIGO, SLC2A1, LYRM7, THPO, NEXMIF, ABCD1, AGGF1, DLD, HMGB3, AHDC1, PITX2, RAB3GAP2, PEX10, EYA1, JAM3, PAFAH1B1,
KANSL1, MT-TW, KIF1A, TGFBR1, HARS2, NDUFS8, COL11A1, PEX16, PIK3CA, KCNQ2, FASTKD2, TBP, ACTB, VRK1, RUNX2, GJA1, COQ9, DDX11, PTCH1, EFNB1, THOC6, SCNN1B, APOE, AUH, MT-TS2,
MOCS1, PALB2, TMEM67, FKTN, BCOR, BBS9, MT-ND4, IBA57, MYCN, PEX7, CLN5, ZFYVE26, CEP57, CEP152, ATPAF2, RAD21, FANCB, RNF168, AIFM1, MYH3, CREBBP, FN1, LETM1, TACR3, MT-CO1,
FBN1, SLC25A15, SF3B4, NALCN, INPP5E, ALG13, GDF2, DPYS, LARP7, VLDLR, FGA, HMGA2, ERF, SUCLA2, EEF2, STT3A, KCNJ2, ANK1, MYO7A, GPI, TUBA8, HNF1B, AGTR1, CSPP1, BBS10,
LIG4, ORC1, RBM28, EARS2, AP4B1, SMARCA2, ATXN8, GCH1, DHCR24, APTX, CHMP1A, RNU4ATAC, MT-CO3, TSEN54, PGK1, MC1R, CCND2, MUC1, PROKR2, LIMK1, DNAJC19, BBS5, NDUFS7, PTS, APOB,
PEX6, CTNS, PIGV, NUBPL, POMT2, AP4M1, CEP135, SMARCB1, PYCR1, ATRIP, TBL2, B3GLCT, C12orf57, HCFC1, VAX1, CLIP2, PAH, STAC3, ATXN10, ALG6, VPS13B, ERCC6L2, SLC9A6, TECPR2, TAF2,
CEP83, GMPPA, PIGN, TK2, MT-TL1, FOS, BLM, XPA, HFM1, RAB3GAP1, ITPR1, ABCD4, SCARF2, RBM8A, RAD51C, SLC12A6, FIG4, HBA2, DNA2, ERCC5, DPAGT1, ABCC8, KDM5C, C19orf12, PNP,
CCBE1, BAZ1B, COG1, PCNT, PTDSS1, MKS1, BUB1B, STUB1, DPP6, ITGA2B, NDUFA1, DPM1, MCOLN1, PHF6, CHMP2B, PCNA, AGPAT2, PTF1A, FREM1, EBP, SUOX, IMPDH1, RAI1, AP1S2, AMPD2,
PGAP3, RNASET2, EOGT, BCS1L, POC1A, SMAD4, MGME1, NKX2-1, MT-ATP8, TMEM216, WASHC5, VIPAS39, GTF2I, KAT6B, SYNGAP1, PROK2, FGG, BCKDHB, AVP, FNBP4, ORC4, MPC1, RB1, IGF1, ZBTB24,
COL4A1, MBD5, WHRN, THRB, EMG1, NT5C2, INSR, SLC25A22, PNPLA6, FA2H, PEX12, PDP1, RARS2, NDUFA10, ZNF423, HTRA1, ARSL, FGF17, BCKDHA, MOGS, SHH, TUBA1A, NDUFAF5, ASPA, ZNF592,
F10, WNT1, SLC25A19, HIC1, WDPCP, FGFR1, HARS1, B3GAT3, KIF1B, TRAPPC9, GPSM2, PTCH2, CBS, SPTBN2, SUCLG1, GALC, FLNA, PAX6, TTI2, TARS2, GCSH, C4A, ADAT3, NDN, SERPINI1,
GLI3, FOXRED1, PSMC3IP, ENG, ACADM, MT-CO2, ATXN8OS, TMEM70, SLC52A2, DGUOK, HYCC1, TP63, ERCC8, ST3GAL5, PAK3, GBE1, SPART, GJB4, TSEN2, NDUFB9, MARS2, UQCRQ, MRPS22, CTSC, MT-TS1,
CRPPA, FANCM, GRM1, FANCL, ETFDH, POMT1, UBR1, EIF4G1, IDUA, VANGL1, NDUFS2, L2HGDH, KRIT1, SLC35A2, GBA2, SLC35C1, IFT27, GAD1, ERCC4, WT1, B3GALNT2, IER3IP1, EFTUD2, POLG, GPC4,
CYP27A1, SIL1, MMACHC, HOXA1, PDE6D, NDUFS1, SCN1A, STAG3, VSX1, HDAC4, EMX2, SMC1A, ALG3, FANCE, KISS1R, UBE3A, SMARCE1, GSS, CDR3, ATXN2, SLC17A5, TBC1D20, PSAP, PIGA, MED17,
ITGB3, RPE65, PTPN22, ACVRL1, MSH6, B4GALT1, TBX2, SCN8A, CHUK, ACAD9, EP300, SPTAN1, PDCD10, NDUFS4, MLC1, CACNB4, HDAC6, KMT2D, SOX9, NAGA, PSAT1, CLCN7, RAB27A, CISD2, TBC1D7,
PGAP2, KCND3, NDUFS3, EDA, SP110, NBN, FUZ, WRN, IDS, DLAT, GUCY1A1, CACNA1A, SNIP1, PRICKLE2, MCCC1, VHL, MTFMT, DNM1L, ABCC6, HSD17B4, GLUL, ATP2B3, ATP10A, AIPL1, OCA2,
FGFR3, HCCS, SHOC2, NF2, GLB1, ECM1, EIF2B3, AHI1, G6PC3, FBXL4, CTDP1, TLR4, TTBK2, ARL6, AP4E1, STIL, ZC4H2, CLP1, BEAN1, GJB6, ALMS1, CDH23, AIMP1, ITM2B, ACADS,
NDUFA11, SLC26A2, ARNT2, FANCF, HDAC8, SOX3, SUFU, TFAP2A, RAPSN, DACT1, UBE2A, CASR, PANK2, ATL1, SPR, PIK3R5, DOLK, EXOSC3, TWNK, COQ8A, MTRFR, SLC2A10, SKI, PIEZO2, BCAP31,
SLC33A1, FOXC1, GAA, FKRP, NDUFAF6, OPA1, FRAS1, NIPBL, CEP290, CCDC8, LZTFL1, KIFBP, POMGNT1, PEX14, RELN, LFNG, ARID1A, COX15, CDKN1C, MEFV, PRKAR1A, MYH7, NPHP3, BBS4, MID1,
NRAS, RNASEH2A, ATN1, GH1, CRB1, LRRK2, PDGFRB, ARFGEF2, UPF3B, IQCB1, MTRR, NDUFAF1, RPGRIP1, FANCG, GFAP, F13A1, PLP1, DDX59, WDR35, DYRK1B, SLC2A3, SPATA7, ELN, BPNT2, LYST,
SCN5A, ZIC2, TACO1, DNMT3B, CHRND, SEMA3A, NDUFA2, MTM1, HOXD13, ASPNAT, SURF1, TRH, PHYH, PRKN, SDHB, ETFB, RAB40AL, CLN6, CTCF, ATCAY, MESP2, SETBP1, FGB, PRKAG2, FOXP2,
STAMBP, BBS1, SCNN1G, MKKS, LRP5, CNTN4, CLIC2, IFT140, HBA1, COX10, SOX11, MPL, KIF2A, DCHS1, CEP41, FLII, COG8, ASL, MVK, TNFRSF11A, TBX6, NDP, SLC52A3, PEX5, MRPS16,
CAV1, MBTPS2, BCR, AMT, EPHX1, CEP164, SEMA5A, MLX, AMER1, PAX8, FSHR, ADGRV1, CDKL5, POLR3B, POMGNT2, NDUFA9, SEPSECS, ACTA2, GATA6, CTC1, HIRA, KIT, STXBP1, AMACR, PMP22,
PC, PMS2, KIF1C, SLC46A1, FAM111A, SDHA, COX20, POMC, TYR, TUBGCP6, RNASEH2B, CPS1, MYO5A, SERAC1, B4GALNT1, CCDC88C, SUMF1, CPAP, RRM2B, ABHD5, PEX19, SLC39A4, NSUN2, TH, MASP1,
EZH2, MT-TQ, NOTCH3, BMP2, MMUT, SIX6, BMP4, HES7, GDF6, QARS, OTC, B9D2, AP3B1, ELAC2, KANK1, SRD5A3, HCN1, MRE11, GUSB, OBSL1, ERCC3, LCA5, MCPH1, HUWE1, SSTR5,
FEZF1, RPIA, MAP2K2, FLVCR2, ACADSB, NPC1, CTSK, FANCI, MED12, TMEM138, PDYN, RBBP8, IFT80, GDF1, VARS2, BRIP1, EDNRB, NDUFA12, ATRX, FUCA1, ETHE1, MPLKIP, SLC1A3, NHP2, ZBTB18,
TBX15, SIX3, CAMTA1, ALDH5A1, ASNS, FGFR2, NELFA, TTR, TPP1, MEF2C, LTC4S, BBS7, NF1, WDR11, SPG7, MPV17, SDHC, CD96, ACY1, ALS2, SLC16A2, VAMP1, NSMF, SMOC1, IFT172,
CRKL, DHCR7, TMEM231, TYROBP, JAK2, CSTB, RFC2, CYP7B1, KNL1, RXYLT1, SLC29A3, B3GNT1, MSH2, ARVCF, CSF1R, HS6ST1, PUS1, EIF2B4, WDR62, PRPS1, CLCN2, ALX3, FH, MT-ND1, POMK,
CTNND2, TBCE, SECISBP2, CCDC22, PNKP, SZT2, NAA10, CPLANE1, CDT1, ARSB, HPGD, CHST14, MCM4, PRKCA, TCTN2, HTT, RDH12, CIB2, HESX1, CRX, CILK1, DKC1, BMPER, CTLA4, IL12RB2,
COA5, BDNF, COMT, USH1G, ANO10, CHD7, IKBKG, WAS, TTC19, SFXN4, KCNAB2, CLN8, PDHA1, USB1, DUSP6, SNX10, ELOVL5, C9orf72, LHCGR, CP, GTF2IRD1, ASS1, NDUFS6, MT-TE, TSC1,
CEP63, SLC6A19, EFEMP2, ANTXR1, MTHFR, HRAS, CHRNA7, TERC, JAG1, DPM2, CHCHD10, ALPL, SLC35A3, BMP15, HEXB, TNNI3, NSDHL, LRPPRC, ZEB2, DOCK6, ALDH7A1, ASPM, SPG11, CDK5RAP2, CPT2,
PEX11B, CCM2, FGF8, RIPK4, WRAP53, LIAS, GJB1, SNAI2, RPS6KA3, PCK1, MAPK1, SLC19A3, GUCY2D, CHRNG, SNX3, EVC2, UFD1, PCCB, TAT, TSFM, NDUFAF4, NOP10, ALG1, HLA-DPB1, COX7B,
ATP1A2, TRIM37, ARL13B, RNASEH2C, WFS1, RNF216, GCDH, NEK1, MT-ND6, PROP1, TREX1, CC2D2A, LRAT, VPS53, UGT1A1, SCP2, KCNJ10, PHGDH, FTO, ABAT, PDGFB, SCARB2, GNAO1, UPB1, ASXL1,
PEX2, EXT1, DNMT1, SLC19A2, MEIS2, ATM, CYFIP1, GLYCTK, TREM2, C2CD3, GJB2, NME1, HIBCH, OCRL, MLH1, SDHAF1, PIGT, ATXN1, SMARCAL1, PDE8B, MGP, PHC1, TBX1, ERCC2, SIM1,
ZBTB20, GJC2, PRRX1, PAX2, KCNQ1OT1, ATXN7, SCO2, NDUFAF2, DNAJC5, ETFA

Set: abnormality of brain morphology
A structural abnormality of the brain, which has as its parts the forebrain, midbrain, and hindbrain. (Human Phenotype Ontology, HP_0012443)
Link: http://compbio.charite.de/hpoweb/showterm?id=HP:0012443
